Organism: Arabidopsis thaliana
Source: Gene Ontology annotations
Aspect: molecular function
Evidence codes: EXP inferred from experiment; IBA biological aspect of ancestor; IEA electronic annotation; IMP mutant phenotype

Genes annotated directly (1):
- QS: enables, IMP PMID:16698895; EXP PMID:17452319; EXP PMID:18978034; IEA; 1 more

GO term: quinolinate synthetase A activity
Catalysis of the reaction: iminoaspartate + dihydroxy-acetone-phosphate = quinolinate + 2 H2O + phosphate.
Identifier: GO:0008987
Parent terms: is a transferase activity, transferring alkyl or aryl (other than methyl) groups
